GO term: endoplasmic reticulum tubular network
Species: Caenorhabditis elegans
Database: Gene Ontology annotations
Description: A subcompartment of the endoplasmic reticulum consisting of tubules having membranes with high curvature in cross-section.
Identifier: GO:0071782
Synonyms: ER tubular network
Parent terms: is a endoplasmic reticulum subcompartment
Child terms with annotated genes: cortical endoplasmic reticulum (1)
Aspect: cellular component
Evidence codes: IBA biological aspect of ancestor

Genes annotated directly (2):
- T19C3.4 (HVA22/TB2/DP1 family protein): is active in, IBA
- lnp-1 (Endoplasmic reticulum junction formation protein lunapark;Endoplasmic reticulum junction formation protein lunapark-1): is active in, IBA

Further genes annotated to more specific terms (1):
- yop-1 (Receptor expression-enhancing protein)
